GO term: zymosterol biosynthetic process
Species: Canis lupus familiaris
Database: Gene Ontology annotations
Description: The chemical reactions and pathways resulting in the formation of zymosterol, (5alpha-cholesta-8,24-dien-3beta-ol).
Identifier: GO:0036197
Synonyms: zymosterol anabolism; zymosterol biosynthesis; zymosterol formation; zymosterol synthesis
Parent terms: is a sterol biosynthetic process; is a zymosterol metabolic process; is a secondary alcohol biosynthetic process
Aspect: biological process
Evidence codes: IBA biological aspect of ancestor; IEA electronic annotation

Genes annotated directly: involved in, IEA (11):
FDPS, HMGCS1, HSD17B7, IDI1, LBR, LSS, MVD, MVK, NSDHL, PMVK, SQLE

Genes annotated directly: involved in, IBA (4):
A0A8I3PBT3 A0A8I3Q042 LOC102153215 LOC102154725
